Organism: Homo sapiens
Source: Harmonizome dataset Pathway Commons Protein-Protein Interactions
Set type: interacting protein
Association: protein-protein associations from low-throughput or high-throughput protein-protein interaction data
Measurement: association by data aggregation

Genes (63):
AFAP1L2 AKAP5 AKT1 BCAR1 CASP3 CBL CBLB CBLC CDH1 CREB1 CRK CTNNA1 CTNNB1 CTNND1 DOK1 DOK2 DOK3 DOK4 DOK5 DOK6 FAU FRS2 GAB1 GDNF GFRA1
GFRA4 GRB10 GRB2 GRB7 H4C6 HRAS HSP90AA1 IKBKG LRRK1 MAPK1 MAPK14 MAPK3 MAPK8 MAPK9 MCRS1 NRTN PDLIM7 PDPK1 PIK3CA PIK3R1 PKM PLCG1 PRKACA PRKAR2A PRKCA
PSPN PTK2 PTPN11 PTPRF PXN RAP1A RAP1B SHC1 SHC3 SOS1 SRC STAT3 UBC

Gene set: RET
ret proto-oncogene. This gene, a member of the cadherin superfamily, encodes one of the receptor tyrosine kinases, which are cell-surface molecules that transduce signals for cell growth and differentiation. This gene plays a crucial role in neural crest development, and it can undergo oncogenic activation in vivo and in vitro by cytogenetic rearrangement. Mutations in this gene are associated with the disorders multiple endocrine neoplasia, type IIA, multiple endocrine neoplasia, type IIB, Hirschsprung disease, and medullary thyroid carcinoma. Two transcript variants encoding different isoforms have been found for this gene. Additional transcript variants have been described but their biological validity has not been confirmed. [provided by RefSeq, Jul 2008] (NCBI Entrez Gene Database, 5979)
Link: http://www.ncbi.nlm.nih.gov/gene/5979
